# decreased circulating prolactin level

Organism: Mus musculus
Source: Mouse Genome Informatics, Mammalian Phenotype annotations of single-gene genotypes

less than expected blood concentration of the hormone that stimulates milk secretion

Genes whose perturbation gives this phenotype (21):
- Adcyap1 (adenylate cyclase activating polypeptide 1): Adcyap1<tm1Nms>/Adcyap1<tm1Nms> PMID:17945412
- Cort (cortistatin): Cort<tm1Ldl>/Cort<tm1Ldl> PMID:21971153
- Crebrf (CREB3 regulatory factor): Crebrf<Gt(YHD319)Byg>/Crebrf<Gt(YHD319)Byg> PMID:23071095
- Esr1 (estrogen receptor 1 (alpha)): Esr1<tm1Ksk>/Esr1<tm1Ksk> PMID:10919287
- Irs2 (insulin receptor substrate 2): Irs2<tm1Mfw>/Irs2<tm1Mfw> PMID:11014193
- Lats1 (large tumor suppressor): Lats1<tm1Tx>/Lats1<tm1Tx> PMID:9988269
- Lep (leptin): Lep<tm1.2Gvcao>/Lep<tm1.2Gvcao> PMID:25116704
- Lhx3 (LIM homeobox protein 3): Lhx3<tm1.1Sjr>/Lhx3<tm1.1Sjr> PMID:21149718
- Mark2 (MAP/microtubule affinity regulating kinase 2): Mark2<Gt(pSABetageo)38Bss>/Mark2<Gt(pSABetageo)38Bss> PMID:10491259
- Mir205 (microRNA 205): Mir205<tm1.1Mtm>/Mir205<tm1.1Mtm> PMID:30982661
- Mir205hg (Mir205 host gene): Mir205hg<tm1.1Oers>/Mir205hg<tm1.1Oers> PMID:30982661
- Npc1 (NPC intracellular cholesterol transporter 1): Npc1<m1N>/Npc1<m1N> PMID:15105438
- Npepps (aminopeptidase puromycin sensitive): Npepps<goku>/Npepps<goku> PMID:11376114
- Pou1f1 (POU domain, class 1, transcription factor 1): Pou1f1<dw>/Pou1f1<dw> PMID:7075549
- Prl (prolactin): Prl<tm1Hmn>/Prl<tm1Hmn> PMID:9384572
- Prop1 (paired like homeodomain factor 1): Prop1<df>/Prop1<df> PMID:590190
- Slc30a10 (solute carrier family 30, member 10): Slc30a10<tm1.1Sommu>/Slc30a10<tm1.1Sommu> PMID:28461334
- Sst (somatostatin): Sst<tm1Ute>/Sst<tm1Ute> PMID:21971153
- Trhr (thyrotropin releasing hormone receptor): Trhr<tm1Bau>/Trhr<tm1Bau> PMID:14988432
- Trpc5 (transient receptor potential cation channel, subfamily C, member 5): Trpc5<tm1.1Clph>/Trpc5<tm1.1Clph> PMID:31285329; Trpc5<tm1.2Mfre>/Trpc5<tm1.2Mfre> PMID:31285329
- Ube2q1 (ubiquitin-conjugating enzyme E2Q family member 1): Ube2q1<tm1Grz>/Ube2q1<tm1Grz> PMID:23108111

Identifier: MP:0005121
Synonyms: decreased circulating mammotropin level; hypoprolactinaemia; hypoprolactinemia; reduced circulating prolactin level
Parent terms: is a decreased circulating gonadotropin level; is a decreased circulating pituitary hormone level; is a decreased prolactin level
